symbiont cell surface (GO:0106139)
Homo sapiens, miEAA, GO Annotations indirect mature

microRNAs (2):
- hsa-miR-146a-5p
- hsa-miR-124-3p
